# nuclear-transcribed mRNA catabolic process, nonsense-mediated decay

Organism: Rattus norvegicus
Source: Gene Ontology annotations
Aspect: biological process
Evidence codes: IBA biological aspect of ancestor; IEA electronic annotation; ISO sequence orthology; ISS sequence or structural similarity

The nonsense-mediated decay pathway for nuclear-transcribed mRNAs degrades mRNAs in which an amino-acid codon has changed to a nonsense codon; this prevents the translation of such mRNAs into truncated, and potentially harmful, proteins.

Genes annotated directly (16):
- Dcp2 (decapping mRNA 2): involved in, IEA
- Dhx34 (DExH-box helicase 34): involved in, IBA
- Eif3e (eukaryotic translation initiation factor 3 subunit E): involved in, ISS; ISO
- Magoh (mago homolog, exon junction complex subunit): involved in, IBA; ISO
- Magohb (mago homolog B, exon junction complex subunit): involved in, IBA; IEA; ISO
- Ncbp1 (nuclear cap binding protein subunit 1): involved in, ISS; IBA; IEA; ISO
- Ncbp2 (nuclear cap binding protein subunit 2): involved in, ISO
- Pnrc2 (proline-rich nuclear receptor coactivator 2): involved in, ISS; IBA; IEA; ISO
- Pym1 (PYM1 exon junction complex associated factor): involved in, ISO
- Rnps1 (RNA binding protein with serine rich domain 1): involved in, ISO
- Smg1 (SMG1, nonsense mediated mRNA decay associated PI3K related kinase): involved in, IEA; IBA; ISO
- Smg5 (SMG5 nonsense mediated mRNA decay factor): involved in, IBA
- Smg6 (SMG6 nonsense mediated mRNA decay factor): involved in, IBA; IEA; ISO
- Smg8 (SMG8 nonsense mediated mRNA decay factor): involved in, IEA; IBA; ISO
- Smg9 (SMG9 nonsense mediated mRNA decay factor): involved in, IEA; ISS; IBA; ISO
- Upf1 (UPF1, RNA helicase and ATPase): involved in, IEA; IBA; ISO

Genes annotated directly: involved in, IEA; ISO (5):
- Eif4a3 (eukaryotic translation initiation factor 4A3)
- Rbm8a (RNA binding motif protein 8A)
- Ctif (cap binding complex dependent translation initiation factor)
- Upf2 (UPF2, regulator of nonsense mediated mRNA decay)
- Upf3b (UPF3B, regulator of nonsense mediated mRNA decay)

Shown not to apply (1):
- Upf3a (UPF3A, regulator of nonsense mediated mRNA decay): involved in, ISO

Further genes annotated to more specific terms (3):
Skic8, Skic2, Skic3

Identifier: GO:0000184
Synonyms: mRNA breakdown, nonsense-mediated decay; mRNA catabolic process, nonsense-mediated; mRNA catabolism, nonsense-mediated; mRNA degradation, nonsense-mediated decay; nonsense-mediated mRNA decay; nuclear mRNA catabolic process, nonsense-mediated decay
Parent terms: is a nuclear-transcribed mRNA catabolic process
Child terms with annotated genes: nuclear-transcribed mRNA catabolic process, 3'-5' exonucleolytic nonsense-mediated decay (3)
